embryonic salivary gland
Drosophila melanogaster, FlyBase phenotype annotations (phenotypic class, or the anatomical structure affected)

Genes whose perturbation gives this phenotype (2):
- Nrg (Neuroglian): Nrg<l4> PMID:12782686
- Gli (Gliotactin): Gli<1> PMID:12782686
